Disease: congenital myopathy 20
Species: Homo sapiens
Database: Alliance of Genome Resources disease annotations
Description: A congenital myopathy that has material basis in homozygous or compound heterozygous mutation in the RYR3 gene on chromosome 15q13 and that shows wide phenotypic variability. Some patients present in early childhood with proximal muscle weakness affecting the lower and upper limbs resulting in difficulties running and climbing, whereas others present soon after birth with congenital limb or distal contractures.
Identifier: DOID:0081352
Synonyms: CMYO20; CMYP20
Parent terms: is a autosomal recessive disease; is a congenital myopathy
Evidence codes: IAGP association of genotype and phenotype

Associated genes (1):
- RYR3 (ryanodine receptor 3): implicated, IAGP
